negative regulation of mitotic nuclear division (GO:0045839)
Rattus norvegicus, miEAA, GO Annotations indirect mature

microRNAs (1):
rno-miR-30b-5p
